Organism: Homo sapiens
Source: Enrichr library Jensen COMPARTMENTS
Set type: proteins located in a subcellular compartment
Resource: http://compartments.jensenlab.org/

Genes (58):
ABCC8, AMPH, BCL2L1, CBARP, DMXL2, DNM1L, DOC2A, DRD2, DTNBP1, GABRA2, GAD2, ICA1, LRRK2, OTOF, PI4K2A, PTPRN2, RAB11B, RPH3A, SCAMP5, SEMA4C, SLC17A5, SLC17A6, SLC17A7, SLC17A8, SLC18A1,
SLC18A2, SLC18A3, SLC30A3, SLC32A1, SLC6A17, SNAPIN, STX1A, SV2A, SV2B, SV2C, SVOP, SYN1, SYN3, SYNGR1, SYNGR2, SYNGR3, SYNGR4, SYNPR, SYP, SYPL1, SYPL2, SYT1, SYT11, SYT12, SYT2,
SYT4, SYT6, SYT7, SYT9, TMEM163, VAMP1, VAMP2, ZNRF1

Gene list: Synaptic vesicle membrane
